GO term: proteasome regulatory particle
Species: Xenopus tropicalis
Database: Gene Ontology annotations
Description: A multisubunit complex, which caps one or both ends of the proteasome core complex. This complex recognizes and unfolds ubiquitinated proteins, and translocates them to the proteasome core complex.
Identifier: GO:0005838
Synonyms: PA700-dependent proteasome activator
Parent terms: is a protein-containing complex; part of proteasome accessory complex
Child terms with annotated genes: proteasome regulatory particle, base subcomplex (9); proteasome regulatory particle, lid subcomplex (8)
Aspect: cellular component
Evidence codes: IBA biological aspect of ancestor; IEA electronic annotation

Genes annotated directly (3):
- psmd7 (proteasome 26S subunit, non-ATPase 7): part of, IEA
- psmd8 (proteasome 26S subunit, non-ATPase 8): part of, IEA
- psmd6 (proteasome 26S subunit, non-ATPase 6): part of, IBA

Further genes annotated to more specific terms (15):
psmc6, psmc4, psmd14, psmc2, psmd13, sem1, psmd4, psmc5, psmc1, psmd1, psmd2, psmd11, psmc3, psmd12, psmd3
